osteopetrosis
Homo sapiens, Alliance of Genome Resources disease annotations

An osteosclerosis that has material basis in lack of bone resorption which results in abnormally hard and brittle bones.

Identifier: DOID:13533
Synonyms: Albers Schoenberg disease; Albers Schonberg Disease; Albers Schönberg disease; Congenital Osteopetrosis; marble bone; Marble Bone Disease
Parent terms: is a osteosclerosis
Child terms with annotated genes: CSF1R-related brain malformation and osteopetrosis (1); Worth syndrome (1); ectodermal dysplasia and immunodeficiency 1 (1); autosomal dominant osteopetrosis 1 (1); autosomal dominant osteopetrosis 2 (1); autosomal recessive osteopetrosis 5 (1); autosomal recessive osteopetrosis 8 (1); autosomal recessive osteopetrosis 3 (1); autosomal recessive osteopetrosis 1 (5); autosomal recessive osteopetrosis 2 (1); autosomal recessive osteopetrosis 4 (1); autosomal recessive osteopetrosis 6 (1); autosomal recessive osteopetrosis 7 (1)
Evidence codes: IAGP association of genotype and phenotype; IEA electronic annotation

Associated genes (12):
- CA2 (carbonic anhydrase 2): implicated, IAGP PMID:1301935
- CLCN3 (Cl-/H+ antiporter 3): implicated via orthology, IEA based on GEF1 (Sce)
- CLCN4 (Cl-/H+ antiporter 4): implicated via orthology, IEA based on GEF1 (Sce)
- CLCN5 (Cl-/H+ antiporter 5): implicated via orthology, IEA based on GEF1 (Sce)
- CLCN7 (Cl-/H+ antiporter 7): implicated via orthology, IEA based on clcn7 (Dre)
- CSF1 (colony stimulating factor 1): implicated via orthology, IEA based on Csf1 (Mmu), Csf1 (Rno)
- GHR (growth hormone receptor): marker via orthology, IEA based on Ghr (Rno)
- LRP6 (LDL receptor related protein 6): implicated, IAGP
- LRRK1 (leucine rich repeat kinase 1): implicated via orthology, IEA based on Lrrk1 (Mmu)
- MITF (melanocyte inducing transcription factor): implicated via orthology, IEA based on Mitf (Mmu)
- PLEKHM1 (pleckstrin homology and RUN domain containing M1): implicated, IAGP
- SLC4A2 (solute carrier family 4 member 2): implicated, IAGP

Further genes annotated to more specific terms (12):
TNFRSF11A, OSTM1, IKBKG, TNFSF11, LRP5, ATP6V0A4, SNX10, ATP6V0A1, CSF1R, TCIRG1, ATP6V0A2, CCDC154
